Transcription factor: ZFP3 (ZFP3 zinc finger protein)
Species: Homo sapiens
Database: ChEA3 tissue library, lymphatic
Content: genes co-expressed with the factor in samples of this tissue

Co-expressed genes (300):
ZNF879, AC067945.3, ITFG2, RP11-193I22.2, CCT4P2, DCDC2B, ETF1P1, RP11-572M11.2, AC010412.1, AC022405.1, CTD-2561J22.2, ACTG1P22, ZNF890P, MTHFD1P1, AL513412.1, ZNF501, NDUFAF4P4, RP11-277I20.3, RPS12P20, TATDN1P1, EDDM3CP, UBE2V2P3, TAF13P2, HMGA1P2, TCEANC,
RPS15AP6, ZNF209P, RGR, RP11-360D2.2, RP11-569G9.7, RP11-391J13.1, TSSK4, WFDC11, OR7E117P, XXYAC-YM21GA2.1, AC013474.4, RP11-271K11.5, RPL21P71, RPL4P6, DNAJC16, RP5-988G15.1, ZNF847P, CICP23, RP3-340B19.2, UNC93B4, CTD-2275D10.2, RP3-407E4.4, AC022153.1, PPIAP13, AC013470.8,
ZNF573, NRBF2P3, Z69890.1, RP13-347D8.7, AC009945.4, BTF3L4P4, AC005758.1, AP000866.1, RP11-220I1.4, RNF19BPX, RP11-420A21.1, MTCO2P31, GAPDHP31, NECAP1P2, RP11-51L5.3, CTD-2528L19.3, PDE6H, NF1P5, OR7E1P, DUXB, UBQLN4P2, RP11-638I2.10, RPL7P51, RP11-411B6.6, RP11-640B6.1,
NLRP9P1, RP11-687F6.4, H1-8, CSPG4P3Y, DDX6P2, CSPG4P4Y, FRG1KP, RP11-204E4.4, NDUFAF4P1, FRG2GP, TRAPPC2P5, CTD-2522E6.4, CSF2RBP1, COX5AP2, AE000658.25, TTC17, ZNF671, HNRNPH3P1, RP3-522J7.5, RP11-603K19.1, THAP5P1, PIGUP1, RP11-560G2.2, HIGD1AP8, RP11-674I16.1,
KRT8P37, RP11-313M3.1, TEX55, RP11-547M24.1, REXO1L8P, SIAH3, NAP1L4P1, RP11-674I16.2, RP11-4K3__A.3, LCE3D, GVINP1, KRTAP21-4P, RP4-612C19.1, PDCL3P6, RP11-307L3.2, DUTP6, NRBF2P1, ZNF582, ANKRD66, PHB1P1, RP11-790I12.6, ZNF606, RP11-277I20.2, PARP11, INTS4,
NCAPGP2, AC073055.2, AC013262.1, PGGT1BP1, RP11-262M14.2, KRTAP4-8, RP11-208G20.3, OVOL3, RPL26P30, HTN3, ZNF211, RP11-972K6.1, ZNF592, TRBV22-1, RP11-188I24.1, ZFP28, RP4-728D4.3, LARP1BP2, CTC-512J14.5, TBC1D29P, OSTCP5, EEF1B2P5, TACC1P1, NUTM2G, TSSK1A,
QRSL1P2, RP11-476C8.2, ATF7IP, TSEN15P2, YBX1P4, ELOCP2, CTC-260E6.12, TERF1P5, AC078899.3, MTND1P32, WASH4P, RP11-274J2.1, BNIP3P5, OR8B3, MIDEAS, OR9A1P, PPIAP24, TMEM14DP, SUMO2P20, RP11-108O10.8, RPL18AP8, RP11-104C4.6, ABHD17AP1, MTMR8, RP11-1396O13.13,
RP11-3K24.3, ZNF37BP, TSSK6, AC008565.1, RP11-232D9.1, TUBA3GP, GJA6P, MED15P6, GS1-124K5.2, RPS3AP46, RP11-613C6.4, RP11-444J21.2, BIN2P1, ZNF141, RP11-90H3.1, OR4F7P, C22orf15, ECEL1P1, AC005336.5, RP11-813P10.1, SEC14L3, VN1R5, SOCS5P2, TRANK1, COP1P1,
SACK1C, TMOD4, CEP135, RP11-40H20.5, R3HDM2P2, EEF1DP4, ZNF493, CCNT2, AC104978.1, PSMC1P12, MTCO3P13, RP11-548K12.6, RESF1, FTLP5, KRT8P50, HTR5BP, MTND6P18, HIGD1AP14, OCM, SPDYE3, TAMM41, RP5-1198O20.5, S100A7A, RP11-720N19.1, DAOA,
RP11-333A23.2, TBC1D28, CTD-2290P7.1, MAML2, SON, RPL36AP29, RP11-631M21.7, CCDC97, RP11-57C19.2, RP11-793K1.1, RP11-195F19.29, RPL15P1, ZNF33B, GUF1, RP11-278C7.1, CTD-2583A14.9, GPR83, CRYBB2P1, CCDC172, RP11-156F23.2, ANKRD34C, CTB-79E8.3, SS18, SLC3A1, OR8B7P,
DDX6, CTC-273B12.7, ZNF100, TRIM34, SP100, SYNRG, ADAM18, PAN3, ZNF432, RD3, LPAR5, TUBB4AP1, ZNF962P, RHOXF2B, KRT82, TPPP2, ZNF708, ERHP1, ESR2, SVOP, KASH5, SCGB2B2, NTAN1P2, DUX4L18, RP13-258O15.1,
VN1R82P, SBF1P1, CCDC91, FNTAP2, RP5-1163L11.2, CICP18, RPL5P14, MTBP, SUMO1P3, ACTG1P16, AC013264.1, CYCSP38, NPIPB9, ZKSCAN5, TBCK, OR7E7P, OR10V3P, ZNF725P, HIF1AN, RP13-228J13.5, RP11-337A23.5, ZMYM6, USP45, KDM4C, INS-IGF2
